# PKCB

Organism: Homo sapiens
Source: Harmonizome dataset Kinase Library Serine Threonine Kinome Atlas
Set type: kinase
Association: substrate-kinase associations from high-thorughput phosphoproteomics data
Measurement: protein phosphorylation by PSPA

protein kinase C, beta. Protein kinase C (PKC) is a family of serine- and threonine-specific protein kinases that can be activated by calcium and second messenger diacylglycerol. PKC family members phosphorylate a wide variety of protein targets and are known to be involved in diverse cellular signaling pathways. PKC family members also serve as major receptors for phorbol esters, a class of tumor promoters. Each member of the PKC family has a specific expression profile and is believed to play a distinct role in cells. The protein encoded by this gene is one of the PKC family members. This protein kinase has been reported to be involved in many different cellular functions, such as B cell activation, apoptosis induction, endothelial cell proliferation, and intestinal sugar absorption. Studies in mice also suggest that this kinase may also regulate neuronal functions and correlate fear-induced conflict behavior after stress. Alternatively spliced transcript variants encoding distinct isoforms have been reported. [provided by RefSeq, Jul 2008] (NCBI Entrez Gene Database, 5579)

Genes (100):
- GANAB (glucosidase II alpha subunit)
- NCF1 (neutrophil cytosolic factor 1)
- BTK (Bruton tyrosine kinase)
- PRICKLE3 (prickle planar cell polarity protein 3)
- PLEC (plectin)
- SOX9 (SRY-box transcription factor 9)
- SRSF7 (serine and arginine rich splicing factor 7)
- SRSF2 (serine and arginine rich splicing factor 2)
- NEO1 (neogenin 1)
- SHC1 (SHC adaptor protein 1)
- NKX3-1 (NK3 homeobox 1)
- VDR (vitamin D receptor)
- HEXIM1 (HEXIM P-TEFb complex subunit 1)
- MACF1 (microtubule actin crosslinking factor 1)
- SPNS1 (SPNS lysolipid transporter 1, lysophospholipid)
- RAB25 (RAB25, member RAS oncogene family)
- TACC2 (transforming acidic coiled-coil containing protein 2)
- ATF1 (activating transcription factor 1)
- BIRC6 (baculoviral IAP repeat containing 6)
- H2BC3 (H2B clustered histone 3)
- MRE11 (MRE11 double strand break repair nuclease)
- PLXNB1 (plexin B1)
- ORAI1 (ORAI calcium release-activated calcium modulator 1)
- GRIA1 (glutamate ionotropic receptor AMPA type subunit 1)
- PPP2R5A (protein phosphatase 2 regulatory subunit B'alpha)
- PTGDR2 (prostaglandin D2 receptor 2)
- GATA2 (GATA binding protein 2)
- GATA1 (GATA binding protein 1)
- SELL (selectin L)
- ADD3 (adducin 3)
- ADD2 (adducin 2)
- ADD1 (adducin 1)
- LDB1 (LIM domain binding 1)
- BCCIP (BRCA2 and CDKN1A interacting protein)
- PRRC2A (proline rich coiled-coil 2A)
- HPSE (heparanase)
- FRMD4B (FERM domain containing 4B)
- CRYBG1 (crystallin beta-gamma domain containing 1)
- CDC42BPA (CDC42 binding protein kinase alpha)
- ARHGAP9 (Rho GTPase activating protein 9)
- MAPKAP1 (MAPK associated protein 1)
- PA2G4 (proliferation-associated 2G4)
- TACSTD2 (tumor associated calcium signal transducer 2)
- CENPA (centromere protein A)
- PLEKHA5 (pleckstrin homology domain containing A5)
- WIPF2 (WAS/WASL interacting protein family member 2)
- PPM1H (protein phosphatase, Mg2+/Mn2+ dependent 1H)
- ARHGAP10 (Rho GTPase activating protein 10)
- SLC18B1 (solute carrier family 18 member B1)
- ACAP1 (ArfGAP with coiled-coil, ankyrin repeat and PH domains 1)
- DLGAP4 (DLG associated protein 4)
- DSP (desmoplakin)
- CHERP (calcium homeostasis endoplasmic reticulum protein)
- RASGRP3 (RAS guanyl releasing protein 3)
- PHF2 (PHD finger protein 2)
- DRD2 (dopamine receptor D2)
- HNRNPK (heterogeneous nuclear ribonucleoprotein K)
- ANKRD33B (ankyrin repeat domain 33B)
- RPS6KB2 (ribosomal protein S6 kinase B2)
- PRM2 (protamine 2)
- SUPT16H (SPT16 homolog, facilitates chromatin remodeling subunit)
- ZCCHC17 (zinc finger CCHC-type containing 17)
- FGG (fibrinogen gamma chain)
- RBM25 (RNA binding motif protein 25)
- ETHE1 (ETHE1 persulfide dioxygenase)
- KDM1A (lysine demethylase 1A)
- FHOD1 (formin homology 2 domain containing 1)
- COBLL1 (cordon-bleu WH2 repeat protein like 1)
- ILF3 (interleukin enhancer binding factor 3)
- PGBD3 (piggyBac transposable element derived 3)
- NSD2 (nuclear receptor binding SET domain protein 2)
- HOXA9 (homeobox A9)
- AGAP3 (ArfGAP with GTPase domain, ankyrin repeat and PH domain 3)
- FGF1 (fibroblast growth factor 1)
- MAP3K11 (mitogen-activated protein kinase kinase kinase 11)
- NOP2 (NOP2 nucleolar protein)
- HMGB1 (high mobility group box 1)
- KCNK12 (potassium two pore domain channel subfamily K member 12)
- NOLC1 (nucleolar and coiled-body phosphoprotein 1)
- GRM7 (glutamate metabotropic receptor 7)
- TWIST1 (twist family bHLH transcription factor 1)
- CLCN3 (Cl-/H+ antiporter 3)
- IL2RA (interleukin 2 receptor subunit alpha)
- ZFYVE26 (zinc finger FYVE-type containing 26)
- UBE2O (ubiquitin conjugating enzyme E2 O)
- GPRIN1 (G protein regulated inducer of neurite outgrowth 1)
- PTPN6 (protein tyrosine phosphatase non-receptor type 6)
- KCNH2 (potassium voltage-gated channel subfamily H member 2)
- LIMK2 (LIM domain kinase 2)
- SRRM2 (serine/arginine repetitive matrix 2)
- RND3 (Rho family GTPase 3)
- COIL (coilin)
- NUFIP2 (nuclear FMR1 interacting protein 2)
- NHERF1 (NHERF family PDZ scaffold protein 1)
- NGFR (nerve growth factor receptor)
- INCENP (inner centromere protein)
- IFI16 (interferon gamma inducible protein 16)
- SF1 (splicing factor 1)
- NOP56 (NOP56 ribonucleoprotein)
- LEMD2 (LEM domain nuclear envelope protein 2)
